Organism: Homo sapiens
Source: Enrichr library Azimuth 2023
Set type: marker genes of a cell type
Resource: https://azimuth.hubmapconsortium.org/

Genes (9):
CDA MTMR11 FCGR1BP TMEM51 FCGR1A ETV3L CSF3R ARHGEF10L S100A12

Gene set: Tonsil-L2-M1 Macrophages
